PMC4450512-elife07186s003.xlsx-4hrFGF-FGF-LY Down
Homo sapiens, Enrichr library Rummagene signatures

Study: PMC4450512
Set type: gene sets mined from supplementary tables of open-access papers
Resource: https://rummagene.com/

Labelled down (84):
- SPRY1 (sprouty RTK signaling antagonist 1)
- QTRT2 (queuine tRNA-ribosyltransferase accessory subunit 2)
- SLC16A1 (solute carrier family 16 member 1)
- UTP4 (UTP4 small subunit processome component)
- PIM3 (Pim-3 proto-oncogene, serine/threonine kinase)
- PRKG2 (protein kinase cGMP-dependent 2)
- EIF1AX (eukaryotic translation initiation factor 1A X-linked)
- MTMR10 (myotubularin related protein 10)
- NOL9 (nucleolar protein 9)
- PPARGC1B (PPARG coactivator 1 beta)
- RSL1D1 (ribosomal L1 domain containing 1)
- F3 (coagulation factor III, tissue factor)
- FHL2 (four and a half LIM domains 2)
- TRIM16 (tripartite motif containing 16)
- NGF (nerve growth factor)
- CMTR2 (cap methyltransferase 2)
- HK2 (hexokinase 2)
- GALNT3 (polypeptide N-acetylgalactosaminyltransferase 3)
- TRMT10C (tRNA methyltransferase 10C, mitochondrial RNase P subunit)
- MAT2A (methionine adenosyltransferase 2A)
- FLRT2 (fibronectin leucine rich transmembrane protein 2)
- PLAU (plasminogen activator, urokinase)
- TUBA1C (tubulin alpha 1c)
- NIFK (nucleolar protein interacting with the FHA domain of MKI67)
- KCNF1 (potassium voltage-gated channel modifier subfamily F member 1)
- NAA25 (N-alpha-acetyltransferase 25, NatB auxiliary subunit)
- WDR43 (WD repeat domain 43)
- FOXN2 (forkhead box N2)
- JADE2 (jade family PHD finger 2)
- TOMM70 (translocase of outer mitochondrial membrane 70)
- POLR3G (RNA polymerase III subunit G)
- MPHOSPH10 (M-phase phosphoprotein 10)
- CRCT1 (cysteine rich C-terminal 1)
- RBPJ (recombination signal binding protein for immunoglobulin kappa J region)
- DHRS9 (dehydrogenase/reductase 9)
- MAP3K6 (mitogen-activated protein kinase kinase kinase 6)
- RCL1 (RNA terminal phosphate cyclase like 1)
- TAF4B (TATA-box binding protein associated factor 4b)
- POLR1B (RNA polymerase I subunit B)
- VAV3 (vav guanine nucleotide exchange factor 3)
- NOP2 (NOP2 nucleolar protein)
- MYCN (MYCN proto-oncogene, bHLH transcription factor)
- GRWD1 (glutamate rich WD repeat containing 1)
- ANKRD1 (ankyrin repeat domain 1)
- RND1 (Rho family GTPase 1)
- CHCHD4 (coiled-coil-helix-coiled-coil-helix domain containing 4)
- NOP58 (NOP58 ribonucleoprotein)
- CCND1 (cyclin D1)
- SPRR1A (small proline rich protein 1A)
- LITAF (lipopolysaccharide induced TNF factor)
- RRS1 (regulator of ribosome synthesis 1)
- DDX21 (DExD-box helicase 21)
- TSR1 (TSR1 ribosome maturation factor)
- FHDC1 (FH2 domain containing 1)
- DKK2 (dickkopf Wnt signaling pathway inhibitor 2)
- UBASH3B (ubiquitin associated and SH3 domain containing B)
- F2RL1 (F2R like trypsin receptor 1)
- STING1 (stimulator of interferon response cGAMP interactor 1)
- LRRC8D (leucine rich repeat containing 8 VRAC subunit D)
- RPF2 (ribosome production factor 2 homolog)
- FGD3 (FYVE, RhoGEF and PH domain containing 3)
- HTR2A (5-hydroxytryptamine receptor 2A)
- TRIM16L (tripartite motif containing 16 like (pseudogene))
- TEAD4 (TEA domain transcription factor 4)
- RCC1 (regulator of chromosome condensation 1)
- SLC2A1 (solute carrier family 2 member 1)
- GLYAT (glycine-N-acyltransferase)
- S1PR1 (sphingosine-1-phosphate receptor 1)
- URB2 (URB2 ribosome biogenesis homolog)
- MOB3A (MOB kinase activator 3A)
- EIF1AY (eukaryotic translation initiation factor 1A Y-linked)
- VCAM1 (vascular cell adhesion molecule 1)
- ADAMTS8 (ADAM metallopeptidase with thrombospondin type 1 motif 8)
- MEOX1 (mesenchyme homeobox 1)
- ATP1B1 (ATPase Na+/K+ transporting subunit beta 1)
- APLN (apelin)
- SLC29A2 (solute carrier family 29 member 2)
- MERTK (MER proto-oncogene, tyrosine kinase)
- NAF1 (nuclear assembly factor 1 ribonucleoprotein)
- PFKFB3 (6-phosphofructo-2-kinase/fructose-2,6-biphosphatase 3)
- PUS7 (pseudouridine synthase 7)
- LRATD2 (LRAT domain containing 2)
- SMIM15 (small integral membrane protein 15)
- CCN2 (cellular communication network factor 2)
